# ANGPT2

Organism: Homo sapiens
Source: Harmonizome dataset Pathway Commons Protein-Protein Interactions
Set type: interacting protein
Association: protein-protein associations from low-throughput or high-throughput protein-protein interaction data
Measurement: association by data aggregation

angiopoietin 2. The protein encoded by this gene is an antagonist of angiopoietin 1 (ANGPT1) and endothelial TEK tyrosine kinase (TIE-2, TEK). The encoded protein disrupts the vascular remodeling ability of ANGPT1 and may induce endothelial cell apoptosis. Three transcript variants encoding three different isoforms have been found for this gene. [provided by RefSeq, Jul 2008] (NCBI Entrez Gene Database, 285)

Genes (178):
ACTB, ALB, ALDOA, ANGPT1, ANKAR, ANXA2, ANXA7, ASPH, ATP1A1, ATP5F1A, ATP6V1G2, BOLA2, BPNT1, CAB39, CALB1, CALCOCO2, CALM1, CALU, CDIPT, CDKN1A, CEP290, CKB, CKM, CKMT1A, CNTNAP2,
CPLX1, CRISPLD2, CSNK2B, DCD, DDAH1, DNAJA1, DNM1, DPYSL2, DRC4, DSG1, DSP, DTD1, DYNLL1, ECH1, EEF1A1, EIF5A, EMD, ENO3, ERC2, EXOC1, EXOC4, FAR1, FBXO2, FES, FH,
FLG2, FLNA, FLNC, FSCN1, FYCO1, FYN, GAPDH, GDI1, GDI2, GEMIN2, GEMIN4, GNAI1, GPC4, GRB10, GSTM1, GUK1, HADHA, HADHB, HBA2, HIRIP3, HNRNPA2B1, HNRNPF, HRNR, HSP90AA1, HSPA5,
HSPA6, HSPA8, HSPA9, HSPB1, IGHG1, IQCB1, IQGAP3, ITGA11, LDHAL6A, LOX, LPCAT2, LTN1, LYN, MAG, MAP1B, MAPK14, MAPRE1, MDH1, MRPL16, MSR1, MYH9, MYO1C, NAP1L1, NEFM, NUDT3,
NUP188, OXCT1, PAFAH1B1, PCP4, PCP4L1, PEA15, PEBP1, PFDN2, PGAM1, PGD, PGK1, PIK3CA, PIK3R1, PPP3R1, PRDX1, PRKDC, PSMA1, PSMA2, PSMA3, PSMA4, PSMA5, PSMA6, PSMA7, PSMB1, PSMB2,
PSMB3, PSMB5, PSMB6, PSMB7, PTPN11, QDPR, RAB14, RAB1A, RAB35, RAB3C, RCN2, RNH1, RRBP1, SEC16A, SERPINH1, SGPL1, SH3BGRL2, SKP1, SLC25A3, SLC5A3, SMN2, SPATA24, SQOR, STAT5A, STXBP1,
SVOPL, SYN2, TEK, THBS1, TPI1, TRIM21, TUBA1A, TUBA1B, TUBA1C, TUBA4A, TUBA4B, TUBB, TUBB2A, TUBB3, TUBB4B, TUBB6, TUBB8, TWF2, UBC, UBE2K, UBE2V1, UBE3B, UCHL1, VAMP2, VEGFA,
XPOT, YBX1, YWHAB

Link: http://www.ncbi.nlm.nih.gov/gene/285
